# kynureninase activity

Organism: Candida albicans SC5314
Source: Gene Ontology annotations
Aspect: molecular function
Evidence codes: IBA biological aspect of ancestor; ISA sequence alignment

Catalysis of the reaction: L-kynurenine + H2O = anthranilate + L-alanine + H+. Also acts on 3'-hydroxykynurenine and some other (3-arylcarbonyl)- alanines.

Genes annotated directly (1):
- CAALFM_C108490WA (kynureninase): enables, ISA PMID:17425674; IBA

Identifier: GO:0030429
Parent terms: is a hydrolase activity, acting on carbon-carbon bonds, in ketonic substances
